Set: Molluscum contagiosum virus subtype 1 MC080R (gene: MC080R)
Species: Homo sapiens
Database: Enrichr library Virus-Host PPI P-HIPSTer 2020
Set type: human proteins that interact, or are predicted to interact, with a virus or viral protein
Resource: http://phipster.org/

Genes (434):
CD300E, THRA, CALR, COPB1, YWHAE, HLA-A, MBP, HABP4, TRA, TIMD4, KLRK1, TMIGD2, GSK3B, CDK12, RAET1G, SYNJ1, IGSF6, CD4, HLA-DMB, AP2B1, MMS19, KIR2DS2, SIRPD, ATP1B1, CD1B,
SFN, NPHS1, BTNL10P, KIR2DL1, CHD3, SQSTM1, PLEKHA7, ALB, HLA-B, DTX2, MPZL3, VSTM4, TAPBPL, ACTBL2, H2AC11, HLA-DQB2, CD1A, SCN3B, KLRG2, HEPACAM, HNRNPA2B1, FGFRL1, PDCD1LG2, LILRA5, IL1R1,
YWHAB, MAGEA1, LILRA3, NCR1, C19orf38, NPM1, LAIR2, GRB2, ACTN1, ADAMTSL4, HSPA4, STAT3, MPZL1, YWHAG, HSPA8, LY75, LMTK3, NCOA6, IL18BP, HLA-DQB1, TRIM21, TRERF1, KIR3DX1, ASGR2, ULBP2,
ESR1, CADM4, HTT, CLEC4A, NCR3LG1, YWHAH, CD1E, SOX30, CD226, KIR2DS5, TREM2, PRKDC, TAPBP, SPTBN1, CSNK2A1, SIRPG, FCRL4, PARVA, ESAM, KIR2DL5A, TP53, NECTIN2, TAP2, EP300, AMPH,
IGSF11, PABPC1, MR1, TRIB3, BAG3, EPB41L1, KIR3DL2, MYC, VARS1, CLEC12A, PSMD4, ADRB2, FN1, SIRPA, CLEC2B, UNC5A, PROCR, TRDC, MYBPH, HLA-G, BTLA, ITGB1, DSCAML1, B2M, UBE2D1,
UBL7, CUL3, TRIM28, CLEC2A, RPS2, RAD23B, PSG6, HLA-DQA1, CLEC2L, FCAR, RACK1, ITGA4, OSCAR, VCAN, CD1C, HLA-C, FCRL2, HERPUD2, HAPLN2, PSG4, CRLF2, CAND1, CTNNB1, MAGEA6, PSG5,
LILRB1, ARRB2, KIR3DS1, MPZL2, A8MXB1, TARS1, NDUFA9, ICOSLG, KIR2DS1, ZNF292, KIR2DS3, CD96, MGMT, CD79B, TREML1, GPA33, PILRA, FLT4, CD8B, DAXX, RBL2, PLCG1, USP19, FASLG, KIR2DL5B,
ECPAS, H2AX, HSPA5, MYBBP1A, FLNA, KIR2DL2, IL1R2, FCGRT, VSIG1, IL6ST, BAIAP2L2, RING1, ESRRA, PDCD1, NRG2, FYB1, OBSCN, TREML4, MPZ, DCP1A, EZR, PSMD1, TREML2, RPL19, MYBPC2,
ERBB2, CD300LD, PKM, AXL, HLA-DOB, NOS2, HAX1, KIR2DL3, CSF2RB, APP, APC, HDAC1, DIAPH1, GLOD5, NBR1, CADM2, CD300LF, SUV39H1, DGKK, PRG3, GP6, CD86, HLA-DRB1, PCK1, UBQLN4,
IRS4, VSTM2L, CD101, AP2A1, DOCK9, SRPK2, FMNL1, VSIG2, PILRB, ACTG1, MUC1, SEC61A1, SRC, KIR2DS4, VTCN1, NCAM2, HLA-H, HLA-E, HLA-DPB1, LILRA6, LILRB2, EVL, PTCRA, CD300A, ALPK2,
NECTIN4, CD300LG, VPREB3, PTGFRN, SUMO2, HNRNPA1, HSPG2, PFAS, HLA-DRA, TRGC2, CSE1L, CLEC2D, FCHSD2, KLRC2, CD72, HSP90AB1, CLMP, ALPK3, TRBC1, H2AC18, LAIR1, KLRD1, UBL4B, NCR2, HLA-DQA2,
HLA-DRB3, LRIF1, MUSK, MICALL2, SCN2B, VCPIP1, SHC1, IRS2, RAPH1, STAT1, CUL1, CD80, CD274, SIGLECL1, EGFR, MYH9, TOP2B, KIR3DL3, ATM, THY1, SLAMF9, KIR2DL4, LILRA1, PDCD6IP, ICOS,
LY9, PAICS, IGSF8, NCOR2, VSTM1, HLA-DRB5, STAB2, BCAM, PLA2R1, CTLA4, CLEC1B, TRBC2, PSG9, BRCA1, SIGLEC15, UBQLN2, CD1D, KLRC1, OPCML, H2AC7, IGSF5, VCAM1, ADGRL1, ACTN4, IGF2R,
CD8A, UBQLN3, SNCA, SIRPB2, NCK1, AHCY, Q6ZNL0, SIRPB1, MYPN, UBE2E1, FCMR, TRGC1, PLEKHA6, DSCAM, AZGP1, TTN, H2AC4, VSTM2B, VCP, KAZALD1, GATA3, ACTA1, BTN2A3P, CEACAM16, ELAVL1,
CD200R1, FCRLA, SUMO1, RAET1E, YWHAZ, CDK2, RPL4, UBC, KIR3DP1, LILRB4, COLEC12, AFG2B, RPS8, ULBP1, NCAN, HLA-F, ARHGEF4, MXRA8, IGSF1, HFE, UBD, TFRC, VSIG4, JAML, CDON,
MAP3K14, LILRA4, CLEC1A, CTTN, HCLS1, CEACAM19, MYOM2, DAO, Q6P2N6, HNRNPM, MICB, MSN, ULBP3, RPL22, CD7, HLA-DRB4, TRBV12-3, IGF1R, YWHAQ, MAGEA3, CSF1R, MAGEA4, IL10RB, HSP90AA1, SMAD3,
PALLD, CALM1, HLA-DOA, RAET1L, MICA, RXRA, MRC1, HLA-DPA1, LILRB5, SPTAN1, RPS4X, HDGFL1, HLA-DMA, ZNF512B, ICAM2, PLS3, JAM3, BTN3A2, CD300C, TPD52L2, CLEC10A, VSIG10, A8MT79, H2AC20, CEACAM7,
CHMP3, TRGV3, PXDNL, ACTB, CD244, TRB, HBEGF, SIRT1, UBQLN1
